Organism: Homo sapiens
Source: Enrichr library Enrichr Submissions TF-Gene Coocurrence
Set type: genes that most often occur with a transcription factor in gene lists submitted by users
Resource: http://amp.pharm.mssm.edu/Enrichr

Genes (299):
ABCA1, ABLIM1, ACSL1, ADAMTS1, ADGRG1, ADM, AHR, ALCAM, ANXA1, AQP3, ARID5B, ARL4C, ARRDC3, ARRDC4, ATF3, ATP1B1, AURKB, BAMBI, BCL6, BHLHE40, BTG1, BTG2, CA2, CACNA1A, CADPS2,
CASZ1, CCN1, CCN2, CCND1, CD24, CD44, CD55, CD9, CDH1, CDKN1A, CEBPA, CEBPB, CEBPD, CELSR1, CGN, CHEK2, CITED2, CLDN1, CLDN4, CLMN, CLU, COBL, COLEC11, CPA4, CPEB4,
CPM, CRIM1, CSTB, CTDSP2, CXADR, CXCL10, CXCL14, CYP1B1, DDIT4, DDR1, DDR2, DGAT2, DLC1, DMKN, DPP4, DPYSL2, DSC2, DSP, DUSP1, DUSP4, DUSP5, DUSP6, EDN1, EFNA1, EFNA2,
EFNB2, EGFR, EGLN3, EGR1, EGR2, EGR3, EHF, ELF3, ELL2, ELOVL6, ELOVL7, EMP1, EMP2, ENPP2, EPAS1, EPCAM, EPHA2, EPHA4, EPS8, ERBB3, ERRFI1, ESRP1, ETS2, ETV5, EZR,
F3, FABP5, FADS1, FANCA, FBXO32, FGFR1, FGFR3, FHL2, FKBP5, FLNB, FMO4, FN1, FOS, FOSB, FOSL2, FOXA1, FOXC1, FZD9, GADD45A, GADD45B, GADD45G, GATA3, GCH1, GDF15, GEM,
GJB2, GPX3, GRB10, GRHL2, GRHL3, GSN, HBEGF, HECA, HES1, HEY1, HHAT, HMOX1, HOOK1, HOOK2, HOPX, HSPB1, ID1, ID2, ID3, ID4, IER3, IER5, IGF1R, IGFBP3, IGFBP5,
IKZF2, IL1RN, INHBB, INSIG1, IRF6, IRS2, ITGA6, ITGB8, JAG1, JUN, JUNB, JUP, KCNK1, KIAA1217, KLF10, KLF4, KLF5, KLF6, KRT18, KRT19, KRT80, LAD1, LAMB3, LAMC2, LCN2,
LGALS12, LGALS3, LGALSL, LMO7, LOXL2, LRATD1, LRATD2, LRIG1, LYPD3, MAFB, MAFF, MAL2, MAP2, MATN2, MELTF, MGLL, MKI67, MLF2, MPZL2, MRTFA, MT2A, MTUS1, MYC, MYO5B, MYOF,
NAV2, NCOA3, NDRG1, NEBL, NECTIN4, NFIA, NFIB, NFIL3, NFKBIA, NFKBIZ, NR4A1, NR4A2, NR4A3, NRP2, NT5E, ODC1, PARM1, PCDHB16, PDK4, PDPK1, PERP, PHLDA1, PIGU, PIK3R1, PLK2,
PLPP3, PMEPA1, POLR1G, POLR2D, PPARG, PPFIBP2, PPL, PRDM1, PRG2, PRKCSH, PRNP, PRRG4, PRSS23, PSAT1, PTGS2, PTP4A3, PTPRF, PXDN, RAB27B, RASGRP1, RBM47, RGS2, RORA, RRM2, RUNX1,
S100A8, S100A9, SAT1, SDC1, SDC4, SERPINB8, SERPINE1, SERPINE2, SFN, SGK1, SGK3, SIPA1L2, SLC2A1, SLC7A11, SLC7A5, SLPI, SMAD7, SMIM29, SOCS2, SOCS3, SORL1, SORT1, SOX9, SPP1, SULF2,
SYTL2, TACSTD2, TENT5A, TENT5C, TFAP2C, TGFBR3, TGM2, THBS1, THRB, TIAM1, TINAGL1, TMCC3, TNC, TNFAIP3, TPD52L1, TRAF3, TUBB2A, TUFT1, TXNIP, VAV3, VEGFA, VSIG2, ZFP36, ZNF750

Set: GRHL1
